hsa-miR-4725-3p
Homo sapiens, DIANA-TarBase v9

Targets supported by HITS-CLIP (1148):
AAAS AADAT AARS1 AARS2 ABAT ABCA2 ABCA5 ABCA8 ABCB6 ABCG2 ABCG4 ABHD2 ACACA ACAD10 ACOX1 ACSL3 ACSL6 ADAMTS9 ADARB1 ADD2 ADGRL2 ADIPOR1 ADIPOR2 AEN AFAP1L2
AFF2 AFG2A AGAP1 AGAP2 AGFG1 AGO3 AHNAK2 AHSA1 AIFM1 AIFM3 AKAP10 AKAP11 AKAP13 AKIRIN1 ALAD ALAS1 ALDH2 ALDH5A1 ALDOA ALG2 ALG3 ALS2 AMBRA1 AMD1 AMOT
ANK1 ANK2 ANK3 ANKIB1 ANKRD50 ANKRD52 AOPEP AP1B1 AP2A1 APCDD1 APLP1 APLP2 APOB APPL1 ARCN1 ARF6 ARFGAP2 ARFGEF2 ARFGEF3 ARGLU1 ARHGAP18 ARHGAP26 ARHGAP32 ARHGEF11 ARHGEF12
ARHGEF17 ARHGEF3 ARHGEF7 ARL1 ARL3 ARMC7 ASH1L ASPHD1 ATN1 ATP11A ATP11B ATP13A2 ATP1A1 ATP1A2 ATP6V0A2 ATP6V1A ATP6V1B2 ATP6V1E1 ATP8A2 ATXN2 ATXN2L ATXN7L3B B9D1 BACE2 BAG6
BAHCC1 BAZ1B BAZ2B BBS1 BCAN BCS1L BICC1 BICD2 BICRAL BIRC6 BIVM BIVM-ERCC5 BLOC1S6 BLTP1 BLTP3A BLTP3B BMERB1 BNIP3 BOLA3 BRF2 BRSK2 BSDC1 BTBD2 BTBD3 C14orf119
C18orf32 C3orf70 C5orf24 CA8 CACNA1A CACNG7 CADM2 CADM4 CADPS CALD1 CALM1 CAMK2A CAMTA1 CAP2 CAPN7 CAPRIN2 CASTOR2 CBL CBX5 CCDC121 CCDC171 CCDC180 CCDC186 CCDC28A CCDC93
CCNH CCNL1 CD99L2 CDC16 CDC42EP2 CDC73 CDCA8 CDHR1 CDK1 CDK13 CDK19 CDK5R2 CDKL5 CDS2 CELSR2 CEMIP2 CERCAM CERS4 CFAP36 CHCHD7 CHD3 CHD6 CHRM3 CHST12 CHTF8
CIRSR CIT CITED2 CKAP5 CLASP1 CLASP2 CLCN3 CLCN4 CLCN5 CLCN7 CLEC16A CLMN CLPX CLSTN2 CLSTN3 CNKSR2 CNN3 CNNM1 CNOT1 CNOT4 CNR1 CNST CNTN1 CNTN2 CNTNAP3
COPB2 COQ8A CORO1C CPD CPEB3 CPEB4 CPNE3 CRB1 CRBN CREB3L2 CRTAC1 CRYM CSE1L CSMD1 CSMD3 CSNK1D CSNK1E CTDSP2 CTSS CUL4B CXXC4 CYBB CYFIP2 CYRIA DAAM1
DAAM2 DAZAP2 DCAF5 DCAF6 DCAF8 DCP1A DCTN1 DCUN1D1 DDAH1 DDX42 DDX46 DDX54 DENND2B DERL1 DERPC DGCR2 DGKB DHCR24 DHX16 DISP2 DLC1 DLG2 DLGAP1 DLGAP3 DMXL1
DNAAF5 DNAJB6 DNM3 DOCK3 DOCK7 DOCK9 DOP1A DPP9 DPY19L4 DPYD DPYSL2 DPYSL5 DR1 DTNA DVL2 DYNC1H1 DYNC1I1 ECI2 ECPAS EDEM3 EFNA1 EFTUD2 EGR3 EI24 EIF2B1
EIF2B3 EIF3CL EIF4G3 EIF6 ELAVL2 ELF1 ELF2 ELFN1 ELFN2 ELL2 EMC4 ENAH ENSG00000214265 ENSG00000256349 ENSG00000256500 ENSG00000257767 ENSG00000258465 ENSG00000258881 ENSG00000261915 ENSG00000265303 ENSG00000281938 ENSG00000282034 ENSG00000283782 ENSG00000284341 ENSG00000284820
ENSG00000285253 ENSG00000285816 ENSG00000285897 ENSG00000286001 ENSG00000288591 ENSG00000288674 ENSG00000288698 ENSG00000289758 ENSG00000291240 ENTPD4 ENTPD6 EP300 EPG5 EPHA4 EPHA6 EPHA7 ERBIN ERC2 ERCC5 ERI2 ERLEC1 ERP29 ESYT1 ETNK1 ETV3
EXTL1 EXTL3 FAM107A FAM161B FAM168B FAM169A FAM171B FAM199X FARSB FAT1 FAT4 FBXL18 FBXL4 FBXO28 FBXO38 FBXW7 FCGBP FCHSD2 FEM1B FER FGF14 FHIP2A FHL2 FIBP FIP1L1
FKBP3 FKBP4 FLACC1 FLNA FLNB FLRT2 FNBP4 FOS FOSL2 FOXO3 FRS2 FRY FSTL1 FTO FUBP1 FUT9 G3BP2 GABBR2 GABRA4 GABRB2 GABRG2 GAD1 GAD2 GALNT9 GAPVD1
GART GATAD2B GBF1 GDI1 GFAP GGA3 GGT7 GLB1 GLO1 GLRB GMEB1 GNA11 GNAI2 GNAO1 GNB1L GNS GOLGA1 GOLGA2 GOLPH3L GORASP2 GPATCH8 GPI GPR162 GPR176 GPR6
GPS2 GPX7 GRIA1 GRIA2 GRIA4 GRIN1 GRK2 GRK3 GRM1 GSPT1 GTF3C1 GTPBP1 GUCY1A2 HACL1 HAPSTR1 HBP1 HCFC1 HEATR5A HEATR5B HECTD4 HECW1 HELQ HELZ HERC1 HERC6
HERPUD1 HEXA HEXB HIC2 HID1 HIF1A HIP1 HIPK2 HIVEP2 HIVEP3 HLA-B HLTF HM13 HMBOX1 HMGCLL1 HMGCS1 HNRNPH2 HNRNPK HNRNPUL2-BSCL2 HPCA HPCAL1 HPS1 HPX HSP90B1 HSPA4L
HSPA9 HSPE1-MOB4 HSPG2 HSPH1 HTR4 HUWE1 HYAL3 HYCC2 ICA1L IFNAR1 IGF1R IGFBP5 IGSF21 IKZF4 IL34 ILRUN INPP4A INSR INTS1 IQSEC1 IRAG1 IRF2BP2 ITGA7 ITGB2 ITIH5
ITPR1 ITSN2 JAZF1 JKAMP JMY JPH4 KALRN KANK2 KAT7 KCNA1 KCNA6 KCNC1 KCND3 KCNH1 KCNJ2 KCNJ6 KCNJ8 KCNK1 KCNV1 KCTD6 KDM1A KDM3B KDM5A KDM5C KDM6B
KIAA1549L KIF1A KIF3B KIF5A KLF3 KLHL11 KLHL3 KLHL36 KMT2A KMT2C KMT2D KNDC1 KPNA6 LAMC3 LAMP2 LAP3 LAPTM4A LAPTM4B LARP1 LARP4B LARP6 LDB3 LGALS1 LGALS3BP LGI1
LHFPL4 LIFR LIG4 LIMA1 LIX1 LMTK2 LMTK3 LOC112694756 LONP2 LPP LRBA LRFN5 LRP1 LRP1B LRP2 LRP4 LRRC4 LRRC40 LRRC55 LRRFIP2 LRRN3 LRRTM2 LTBP3 LYST MACF1
MACROH2A1 MADD MAG MAGED1 MAN1A2 MAN1C1 MAN2A2 MAN2B1 MAP1A MAP1B MAP2 MAP2K4 MAP3K10 MAP3K9 MAPK1 MAPK6 MAST3 MAST4 MBNL1 MBTPS2 MCM6 MCMBP MDH1 MED1 MED12L
MED13L MED25 MEF2A MEF2D MEGF10 MEIS2 MFHAS1 MICAL2 MICOS10-NBL1 MIDN MINK1 MIOS MIPEP MLLT1 MLYCD MOB3A MOB4 MON2 MPHOSPH8 MPRIP MR1 MRPL13 MRPL20 MRPL41 MRPS15
MRPS25 MSI2 MTA2 MTARC2 MTFR1L MTHFD1 MTOR MTRF1 MXI1 MYADM MYCBP2 MYO5A MYO9A MYSM1 N4BP2 NAA16 NACC1 NAGA NALCN NAV1 NBAS NBEA NBL1 NBR1 NCDN
NCK1 NCKIPSD NCLN NCOA1 NCOA2 NCOA3 NCOA4 NCOR1 NDST1 NDST3 NDUFB5 NDUFV1 NEDD4L NEO1 NFASC NFATC3 NFE2L1 NFE2L2 NFIX NFX1 NIF3L1 NKAIN1 NKRF NLGN2 NLK
NLRP3 NME1-NME2 NME2 NMT1 NOC2L NONO NOP9 NOTCH3 NPEPPS NR1D1 NR1H3 NR2C2 NR2E1 NR3C1 NR3C2 NRAS NRXN1 NTM NTRK3 NUBP1 NUMA1 NUP93 NXF1 OAT OGDH
OGT OLFM1 OPA1 ORMDL3 OSBP OSBPL1A OSBPL7 OSBPL8 OSBPL9 OXR1 PAAF1 PABIR1 PACC1 PAFAH1B3 PAIP2B PAK5 PALM2AKAP2 PAPOLA PAPOLG PCBP2 PCDH18 PCDH19 PCDH9 PCDHGA12 PCDHGC4
PCGF5 PCLO PCNX2 PCYOX1L PDCD6IP PDE2A PDE3B PDE4D PDHB PDIA3 PDIA4 PDIA6 PDIK1L PDK2 PDLIM5 PDPK1 PDPR PDZD2 PDZD8 PEA15 PELI1 PELI3 PELP1 PEX19 PFAS
PFKL PGAP4 PGGT1B PGM3 PGPEP1 PHC2 PHF20 PHLDA1 PHLPP2 PHYHIPL PIAS2 PIAS4 PICALM PIK3CA PINX1 PIP4P1 PKD2 PKIA PLA2R1 PLAU PLBD2 PLCB1 PLEKHB2 PLEKHG3 PLP1
PLPP4 PLPPR5 PLXNA4 PMP22 PNRC1 PON2 POU3F2 PPDPF PPIP5K1 PPIP5K2 PPP1CC PPP1R10 PPP2R2B PPP2R2C PPP2R3B PPP4R4 PPP6R2 PRDM2 PRDX6 PRELP PREP PREX1 PREX2 PRKACB PRKAG2
PRKAR1A PRKCA PRKCB PRKCG PRKDC PRKRA PRNP PROS1 PRPF40A PRPF8 PRR11 PRR14L PRRC2A PRRC2B PRUNE2 PRXL2C PSMA5 PSMB2 PSMC4 PSMD1 PSME1 PSPC1 PTBP3 PTGDS PTGR1
PTGS1 PTK2B PTPRE PTPRG PTPRM PTPRR PTPRZ1 PUM1 PUM2 PUS1 PYGO2 QKI QSER1 QSOX2 QTMAN QTRT1 RAB30 RAB5B RABEPK RABGAP1L RABGGTA RAD23A RAD50 RAI1 RANBP10
RANGAP1 RAP1GDS1 RAPGEF2 RARS1 RASA3 RASAL2 RASD1 RASD2 RASGRF2 RASGRP1 RASGRP3 RBBP6 RBM15B RBM19 RBM26 RBM39 RBMS3 RC3H2 RELCH RFWD3 RGS4 RHOC RIC1 RIC8A RICTOR
RIMBP2 RIMS3 RIMS4 RIOX2 RLF RNF14 RNF2 RNF214 RNF216 RNF220 RNGTT ROBO1 ROBO2 ROCK2 RP2 RPF1 RPL10A RPL17-C18orf32 RPL5 RPP30 RTN4RL2 RUNDC3B RUNX1T1 RUSC2 RUVBL2
RXRB RYR2 S100B SALL2 SAMD4B SATB2 SC5D SCAF11 SCAMP1 SCAMP4 SCARB2 SCN3B SCN8A SDC3 SDHC SEC24A SEC24B SEC61A1 SEC63 SELENOP SEPTIN4 SERP1 SERPINE2 SESN3 SGPP1
SGPP2 SGTB SH3PXD2A SHANK2 SHROOM1 SIK2 SIPA1L3 SIRT1 SIRT2 SLA SLAIN1 SLC12A5 SLC1A4 SLC23A2 SLC24A2 SLC24A4 SLC26A11 SLC26A2 SLC2A4 SLC30A1 SLC30A6 SLC31A1 SLC32A1 SLC39A6 SLC3A2
SLC41A1 SLC49A4 SLC4A7 SLC5A11 SLC60A1 SLC6A1 SLC6A12 SLC6A17 SLC7A4 SLC8A2 SLC9A6 SLF1 SLITRK1 SLITRK2 SLITRK3 SLK SMAP1 SMARCC2 SMG1 SMG8 SMPD1 SNAP47 SNAP91 SNRPF SNRPN
SNURF SNX12 SNX27 SORBS2 SORCS2 SORL1 SOX7 SPATA2 SPCS3 SPIRE1 SPTBN1 SRCAP SRGAP2 SRGAP3 SRRM2 SS18 ST18 ST8SIA3 ST8SIA5 STAB1 STAC3 STARD7 STARD8 STAT1 STC1
STIM2 STK25 STOM STOML1 STRBP STRN4 STX1B STXBP5 STYK1 SUMO2 SUOX SUPT4H1 SUPT5H SURF4 SUZ12 SV2B SVOP SYF2 SYN2 SYN3 SYNCRIP SYNDIG1L SYNGAP1 SYNGR1 SYNGR2
SYNGR3 SYNJ2 SYNPO2 SYNRG SYT14 TACC2 TADA2A TADA3 TAF1B TAFA2 TALDO1 TANC2 TAOK1 TAOK3 TASOR TBC1D1 TBC1D30 TBC1D9B TBCK TBL1XR1 TBL2 TBX3 TENM4 TENT2 TFDP1
THEMIS THOP1 TIAM1 TICAM2 TIMM17A TLCD5 TM6SF1 TM9SF3 TMC2 TMED7-TICAM2 TMEM121B TMEM170B TMEM179B TMEM181 TMEM185A TMEM192 TMEM35A TMEM97 TMOD2 TNKS TNRC6B TNRC6C TNS2 TOGARAM1 TOMM20
TP53BP1 TP53INP2 TP53RK TPBG TPM4 TPRA1 TPTEP2-CSNK1E TRA2B TRAF3 TRAM1 TRAPPC4 TRIM33 TRIM39-RPP21 TRIP12 TRRAP TSPAN33 TSPAN7 TSR1 TTBK2 TTC39A TTC9 TUBGCP5 TYRO3 UBA1 UBA3
UBAP1 UBAP2L UBASH3B UBE2D2 UBE2V2 UBE3A UBE4B UBFD1 UBN2 UBP1 UBR4 UBXN1 UGGT2 UGT8 UNC119 UNC13C UNC5A UNC5C USF2 USP11 USP14 USP15 USP19 USP28 USP33
VCF2 VCPIP1 VIRMA VPS13B VPS13D VWDE VWF WARS1 WDR17 WDR19 WDR25 WDR36 WDR59 WLS XK XPO7 XRN2 YTHDC1 YTHDF2 YTHDF3 YWHAZ ZBTB20 ZBTB4 ZBTB7A ZC3H13
ZC3H7A ZC3HAV1L ZDHHC17 ZEB2 ZER1 ZFP90 ZMIZ1 ZMYM3 ZMYM4 ZNF142 ZNF185 ZNF207 ZNF280D ZNF292 ZNF3 ZNF385B ZNF451 ZNF462 ZNF512 ZNF585B ZNF609 ZSWIM8 ZYX
